Organism: Drosophila melanogaster
Source: FlyBase gene groups

Members (21):
- 140up (upstream of RpII140)
- CG11722 (uncharacterized protein)
- CG13392 (uncharacterized protein)
- CG15653 (uncharacterized protein)
- CG17726 (uncharacterized protein)
- CG31913 (uncharacterized protein)
- CG3270 (uncharacterized protein)
- CG34229 (uncharacterized protein)
- CG4042 (uncharacterized protein)
- CG42380 (uncharacterized protein)
- CG43346 (uncharacterized protein)
- CG4627 (uncharacterized protein)
- CG5569 (uncharacterized protein)
- CG7506 (uncharacterized protein)
- CG8067 (uncharacterized protein)
- CIA30 (Complex I intermediate-associated protein, 30 kDa)
- ECSIT (ECSIT)
- Egm (Enigma)
- l(2)37Bb (lethal (2) 37Bb)
- Nubpl (NUBP iron-sulfur cluster assembly factor, mitochondrial)
- sicily (severe impairment of CI with lengthened youth)

Gene group: Mitochondrial respiratory chain complex i assembly factors (MCI-AF)
Identifier: FBgg0002033
Parent terms: subgroup of Mitochondrial respiratory chain complex assembly factors (MC-AF)
